Organism: Homo sapiens
Source: Enrichr library GlyGen Glycosylated Proteins 2022
Set type: proteins carrying a glycan
Resource: https://www.glygen.org/

Genes (47):
AFM, ALCAM, ANPEP, APOF, ART4, BCHE, CACNA2D1, CD109, CD276, CDH2, CEACAM1, CFH, CNDP1, CNTN3, CNTN4, CSF1R, CTSL, DBH, ECM1, ERAP2, F8, FAP, GPLD1, HYOU1, ICAM2,
IL6ST, JUP, KLKB1, KNG1, KRT9, LAMA2, LAMC1, LGALS3BP, LRP1, MMRN1, MMRN2, NTRK2, PCDH9, PLTP, PLXNB2, PTPRG, PTPRM, SERPING1, SIGLEC14, TCN1, TREML2, VCAN

Gene list: G43089EG
